Succinyl-CoA:3-oxoacid CoA transferase deficiency
Homo sapiens, Orphanet rare diseases and associated genes

A rare, genetic disorder in ketone body utilization characterized by severe, potentially fatal intermittent episodes of ketoacidosis.

Identifier: ORPHA:832
Parent terms: is a Disorder of ketolysis

Associated genes (1):
- OXCT1 (3-oxoacid CoA-transferase 1): disease-causing germline mutation(s), PMID:23420214 PMID:21296660
